# MESD

Organism: Homo sapiens
Source: miEAA, miRTarBase mature

microRNAs (33):
- hsa-miR-4279
- hsa-miR-7850-5p
- hsa-miR-186-5p
- hsa-miR-153-3p
- hsa-miR-603
- hsa-miR-26b-5p
- hsa-miR-4485-5p
- hsa-miR-222-3p
- hsa-miR-3074-5p
- hsa-miR-3167
- hsa-miR-5004-3p
- hsa-miR-124-3p
- hsa-miR-1976
- hsa-miR-498-5p
- hsa-miR-1247-3p
- hsa-miR-466
- hsa-miR-6890-3p
- hsa-miR-4672
- hsa-miR-4284
- hsa-miR-362-3p
- hsa-miR-1290
- hsa-miR-3941
- hsa-miR-1281
- hsa-miR-4772-3p
- hsa-miR-1304-3p
- hsa-miR-6778-3p
- hsa-miR-329-3p
- hsa-miR-15b-5p
- hsa-miR-7152-5p
- hsa-miR-24-3p
- hsa-miR-8485
- hsa-miR-876-5p
- hsa-miR-8057
